Organism: Homo sapiens
Source: Harmonizome dataset GeneRIF Biological Term Annotations
Set type: biological term
Association: gene-biological term associations from literature-supported statements describing functions of genes
Measurement: association by literature curation

Genes (56):
FGF7 FMR1 ISL1 CXCL12 ACVR2A OSMR RNU4ATAC HOXA10 FGF2 AMHR2 NANOG APOB VEGFA CXCR4 PCNT POU5F1 FLT1 ACVR2B ZP3 OBSL1 OSM BMP15 KDR SOX2 LIF
FIGLA ZP1 NGF LEP FANCL LIFR PRMT5 AMH DAZL LARP7 DDX4 KIT LEPR BOLL H1-8 HOXB7 NTRK3 CDH2 NTF3 SOX17 CDH1 POC1A DAZ1 DPPA3 CENPE
FOXO3 ORC1 LIG4 KITLG INHBA ZP2

Gene list: primordial
